Therapeutic Target Database, successful target

Drugs by highest clinical status
Approved: Levosimendan (stimulator); Dihydroxyaluminium (stimulator)

Function: Troponin is the central regulatory protein of striated muscle contraction. Tn consists of three components: Tn-I which is the inhibitor of actomyosin ATPase, Tn-T which contains the binding site for tropomyosin and Tn-C. The binding of calcium to Tn-C abolishes the inhibitory action of Tn on actin filaments.
Synonyms: Troponin C, slow skeletal and cardiac muscles; TNNC
Gene: TNNC1
Target: Troponin C (TN-C)
